Organism: Homo sapiens
Source: Harmonizome dataset GO Biological Process Annotations 2025
Set type: biological process
Association: gene-biological process associations from curated gene annotations
Measurement: association by literature curation

Genes (131):
- AASDH (aminoadipate-semialdehyde dehydrogenase)
- ABCB11 (ATP binding cassette subfamily B member 11)
- ABCD1 (ATP binding cassette subfamily D member 1)
- ABCD2 (ATP binding cassette subfamily D member 2)
- ABCD3 (ATP binding cassette subfamily D member 3)
- ACAA1 (acetyl-CoA acyltransferase 1)
- ACACA (acetyl-CoA carboxylase alpha)
- ACACB (acetyl-CoA carboxylase beta)
- ACAD9 (acyl-CoA dehydrogenase family member 9)
- ACADM (acyl-CoA dehydrogenase medium chain)
- ACADSB (acyl-CoA dehydrogenase short/branched chain)
- ACBD4 (acyl-CoA binding domain containing 4)
- ACBD5 (acyl-CoA binding domain containing 5)
- ACBD7 (acyl-CoA binding domain containing 7)
- ACLY (ATP citrate lyase)
- ACOT1 (acyl-CoA thioesterase 1)
- ACOT11 (acyl-CoA thioesterase 11)
- ACOT2 (acyl-CoA thioesterase 2)
- ACOT4 (acyl-CoA thioesterase 4)
- ACOT6 (acyl-CoA thioesterase 6)
- ACOT7 (acyl-CoA thioesterase 7)
- ACOT8 (acyl-CoA thioesterase 8)
- ACOX1 (acyl-CoA oxidase 1)
- ACOX2 (acyl-CoA oxidase 2)
- ACSBG1 (acyl-CoA synthetase bubblegum family member 1)
- ACSBG2 (acyl-CoA synthetase bubblegum family member 2)
- ACSF2 (acyl-CoA synthetase family member 2)
- ACSF3 (acyl-CoA synthetase family member 3)
- ACSL1 (acyl-CoA synthetase long chain family member 1)
- ACSL3 (acyl-CoA synthetase long chain family member 3)
- ACSL4 (acyl-CoA synthetase long chain family member 4)
- ACSL5 (acyl-CoA synthetase long chain family member 5)
- ACSL6 (acyl-CoA synthetase long chain family member 6)
- ACSM1 (acyl-CoA synthetase medium chain family member 1)
- ACSM2A (acyl-CoA synthetase medium chain family member 2A)
- ACSM2B (acyl-CoA synthetase medium chain family member 2B)
- ACSM3 (acyl-CoA synthetase medium chain family member 3)
- ACSM4 (acyl-CoA synthetase medium chain family member 4)
- ACSM5 (acyl-CoA synthetase medium chain family member 5)
- ACSM6 (acyl-CoA synthetase medium chain family member 6)
- ADIPOQ (adiponectin, C1Q and collagen domain containing)
- ADIPOR1 (adiponectin receptor 1)
- ADIPOR2 (adiponectin receptor 2)
- ALKBH7 (alkB homolog 7, RNA demethylase)
- ALOX12 (arachidonate 12-lipoxygenase, 12S type)
- ALOX12B (arachidonate 12-lipoxygenase, 12R type)
- ALOX15 (arachidonate 15-lipoxygenase)
- ALOX15B (arachidonate 15-lipoxygenase type B)
- ALOX5 (arachidonate 5-lipoxygenase)
- ALOXE3 (arachidonate epidermal lipoxygenase 3)
- ANGPTL3 (angiopoietin like 3)
- AOAH (acyloxyacyl hydrolase)
- BAAT (bile acid-CoA:amino acid N-acyltransferase)
- CBR4 (carbonyl reductase 4)
- CD36 (CD36 molecule (CD36 blood group))
- CES1 (carboxylesterase 1)
- CPT1A (carnitine palmitoyltransferase 1A)
- CPT1B (carnitine palmitoyltransferase 1B)
- CPT1C (carnitine palmitoyltransferase 1C)
- CPT2 (carnitine palmitoyltransferase 2)
- CRAT (carnitine O-acetyltransferase)
- CROT (carnitine O-octanoyltransferase)
- CYP1A1 (cytochrome P450 family 1 subfamily A member 1)
- CYP2C19 (cytochrome P450 family 2 subfamily C member 19)
- CYP2E1 (cytochrome P450 family 2 subfamily E member 1)
- CYP2J2 (cytochrome P450 family 2 subfamily J member 2)
- CYP4A11 (cytochrome P450 family 4 subfamily A member 11)
- CYP4B1 (cytochrome P450 family 4 subfamily B member 1)
- CYP4F11 (cytochrome P450 family 4 subfamily F member 11)
- CYP4F12 (cytochrome P450 family 4 subfamily F member 12)
- CYP4F2 (cytochrome P450 family 4 subfamily F member 2)
- DBI (diazepam binding inhibitor, acyl-CoA binding protein)
- DECR2 (2,4-dienoyl-CoA reductase 2)
- ECHDC3 (enoyl-CoA hydratase domain containing 3)
- ECI2 (enoyl-CoA delta isomerase 2)
- ELOVL4 (ELOVL fatty acid elongase 4)
- FA2H (fatty acid 2-hydroxylase)
- FASN (fatty acid synthase)
- GGT1 (gamma-glutamyltransferase 1)
- GGT5 (gamma-glutamyltransferase 5)
- GPX1 (glutathione peroxidase 1)
- GPX4 (glutathione peroxidase 4)
- HAO2 (hydroxyacid oxidase 2)
- HPGD (15-hydroxyprostaglandin dehydrogenase)
- HSD17B10 (hydroxysteroid 17-beta dehydrogenase 10)
- HSD17B8 (hydroxysteroid 17-beta dehydrogenase 8)
- HTD2 (hydroxyacyl-thioester dehydratase type 2)
- KRTAP11-1 (keratin associated protein 11-1)
- LIPC (lipase C, hepatic type)
- LIPG (lipase G, endothelial type)
- LPIN1 (lipin 1)
- LPIN2 (lipin 2)
- LPIN3 (lipin 3)
- LPL (lipoprotein lipase)
- MCAT (malonyl-CoA-acyl carrier protein transacylase)
- MECR (mitochondrial trans-2-enoyl-CoA reductase)
- MLYCD (malonyl-CoA decarboxylase)
- MSMO1 (methylsterol monooxygenase 1)
- NAAA (N-acylethanolamine acid amidase)
- NDUFAB1 (NADH:ubiquinone oxidoreductase subunit AB1)
- NUDT19 (nudix hydrolase 19)
- OXSM (3-oxoacyl-ACP synthase, mitochondrial)
- PCCA (propionyl-CoA carboxylase subunit alpha)
- PCCB (propionyl-CoA carboxylase subunit beta)
- PER2 (period circadian regulator 2)
- PEX2 (peroxisomal biogenesis factor 2)
- PHYH (phytanoyl-CoA 2-hydroxylase)
- PLA2G15 (phospholipase A2 group XV)
- PLA2G1B (phospholipase A2 group IB)
- PNLIP (pancreatic lipase)
- PNLIPRP1 (pancreatic lipase related protein 1)
- PNLIPRP2 (pancreatic lipase related protein 2 (gene/pseudogene))
- PNLIPRP3 (pancreatic lipase related protein 3)
- PNPLA3 (patatin like domain 3, 1-acylglycerol-3-phosphate O-acyltransferase)
- PNPLA8 (patatin like domain 8, phospholipase A2)
- PPARA (peroxisome proliferator activated receptor alpha)
- PPARD (peroxisome proliferator activated receptor delta)
- PPARG (peroxisome proliferator activated receptor gamma)
- PPARGC1A (PPARG coactivator 1 alpha)
- PTGS2 (prostaglandin-endoperoxide synthase 2)
- SGPL1 (sphingosine-1-phosphate lyase 1)
- SLC27A1 (solute carrier family 27 member 1)
- SLC27A2 (solute carrier family 27 member 2)
- SLC27A3 (solute carrier family 27 member 3)
- SLC27A4 (solute carrier family 27 member 4)
- SLC27A5 (solute carrier family 27 member 5)
- SLC27A6 (solute carrier family 27 member 6)
- THEM4 (thioesterase superfamily member 4)
- UGT1A7 (UDP glucuronosyltransferase family 1 member A7)
- UGT1A8 (UDP glucuronosyltransferase family 1 member A8)
- XBP1 (X-box binding protein 1)

Set: fatty acid metabolic process
The chemical reactions and pathways involving fatty acids, aliphatic monocarboxylic acids liberated from naturally occurring fats and oils by hydrolysis. (Gene Ontology, GO_0006631)
Link: http://amigo.geneontology.org/amigo/term/GO:0006631
